# regulation of mitotic spindle elongation (spindle phase three)

Organism: Candida albicans SC5314
Source: Gene Ontology annotations
Aspect: biological process
Evidence codes: IEA electronic annotation

Any process that modulates the frequency, rate or extent of the cell cycle process in which the distance is lengthened between poles of the mitotic spindle during mitotic anaphase B (spindle phase three).

Genes annotated directly (1):
- VIP1: acts upstream of or within, IEA

Identifier: GO:0110162
Parent terms: is a regulation of mitotic spindle elongation; is a regulation of mitotic spindle organization
Regulates: regulates mitotic spindle elongation (spindle phase three)
